psq (pipsqueak)
Drosophila melanogaster, TransmiR v3, ChIP-seq

Level 1: binding at a predicted promoter (91):
- dme-mir-306
- dme-mir-9370
- dme-mir-303
- dme-mir-375
- dme-mir-4944
- dme-mir-2498
- dme-mir-982
- dme-mir-92b
- dme-mir-967
- dme-mir-278
- dme-mir-14
- dme-mir-4983
- dme-mir-9371
- dme-mir-9373
- dme-mir-190
- dme-mir-307a
- dme-mir-991
- dme-mir-310
- dme-mir-12
- dme-mir-9382
- dme-mir-317
- dme-mir-2281
- dme-mir-312
- dme-mir-992
- dme-mir-4959
- dme-mir-4957
- dme-mir-279
- dme-mir-10404
- dme-mir-4945
- dme-mir-4975
- dme-mir-2493
- dme-mir-277
- dme-mir-2282
- dme-mir-9c
- dme-mir-4956
- dme-mir-1003
- dme-mir-2a-2
- dme-mir-2b-1
- dme-mir-4943
- dme-mir-4967
- dme-mir-282
- dme-mir-4965
- dme-mir-308
- dme-mir-1004
- dme-mir-996
- dme-mir-4968
- dme-mir-2491
- dme-mir-313
- dme-mir-4951
- dme-mir-4984
- dme-mir-184
- dme-mir-965
- dme-mir-9374
- dme-mir-2496
- dme-mir-275
- dme-mir-34
- dme-mir-79
- dme-mir-9b
- dme-mir-4972
- dme-mir-311
- dme-mir-2a-1
- dme-mir-9377
- dme-mir-304
- dme-mir-7
- dme-mir-2500
- dme-mir-281-1
- dme-mir-2b-2
- dme-mir-4955
- dme-mir-2489
- dme-mir-252
- dme-mir-4985
- dme-mir-9388
- dme-mir-305
- dme-mir-986
- dme-mir-33
- dme-mir-283
- dme-mir-4958
- dme-mir-4940
- dme-mir-10
- dme-mir-4978
- dme-bantam
- dme-mir-281-2
- dme-mir-9384
- dme-mir-92a
- dme-mir-8
- dme-mir-4948
- dme-mir-4964
- dme-mir-4962
- dme-mir-998
- dme-mir-1013
- dme-mir-11
